Disease: 3-methylglutaconic aciduria with deafness, encephalopathy, and Leigh-like syndrome
Species: Homo sapiens
Database: Alliance of Genome Resources disease annotations
Description: A 3-methylglutaconic aciduria that has material basis in homozygous or compound heterozygous mutation in the SERAC1 gene on chromosome 6q25.3.
Identifier: DOID:0110001
Synonyms: 3-methylglutaconic aciduria type 6; 3-methylglutaconic aciduria type VI; MEGDEL; MEGDEL syndrome; MGCA6; SERAC1-RELATED DISORDER
Parent terms: is a autosomal recessive disease; is a 3-methylglutaconic aciduria; is a syndrome; is a Leigh disease; is a Deafness
Evidence codes: IAGP association of genotype and phenotype; IEA electronic annotation

Associated genes (1):
- SERAC1 (serine active site containing 1): implicated via orthology, IEA based on Serac1 (Mmu) | implicated, IAGP
